Autosomal dominant Charcot-Marie-Tooth disease type 2DD ORPHA:521414
Homo sapiens, Enrichr library Orphanet Augmented 2021

Set type: genes associated with a disease
Resource: http://www.orphadata.org/

Genes (101):
AARS1, ACTN4, AGRN, AHCYL1, ALDH18A1, ANKRD52, AP1S1, AP3D1, ARF3, ARHGAP39, ATN1, ATP1A1, ATP2A2, ATP5F1B, ATRN, BAG6, BLTP2, CALR, CAMSAP3, CANX, CCDC47, CDS1, CEP170B, CHPF, CLPTM1,
CLSTN1, CLTC, CLUH, CNOT12, COPA, COPG1, CTNND1, DAG1, DDB1, DDR1, DDX42, DHCR24, DLST, EIF3C, EIF4G1, FAM168B, FASN, FKBP4, FLNB, GANAB, GBF1, GCN1, GIPC1, GPR107, HDLBP,
HSP90AB1, HYOU1, IARS2, ICMT, IGSF3, KHSRP, KLC2, LARP1, MAST2, MBTPS1, MLEC, MMP15, NACC1, NFE2L1, NHSL3, NOMO1, NR2F6, PLXNA1, PLXNB1, PRKCSH, PRPF19, PRPF8, PRRC2A, PSMD3, PTGFRN,
RTKN, RUSF1, SACK1H, SCRIB, SEC16A, SEC61A1, SEPTIN8, SHB, SLC39A7, SLC7A1, SMG5, SND1, SNRNP200, SREBF2, SUN1, TM9SF4, TMEM214, TMEM54, TMEM63B, TNPO2, TPRN, TUBB4B, UBA1, UBQLN4, ZDHHC9,
ZNF664
